Organism: Homo sapiens
Source: Gene Ontology annotations
Aspect: biological process
Evidence codes: IBA biological aspect of ancestor; IDA direct assay; IEA electronic annotation; ISS sequence or structural similarity; TAS traceable author statement

Genes annotated directly (10):
- CLEC6A (C-type lectin domain containing 6A): involved in, ISS (occurs in macrophage; part of response to yeast); IEA
- CLEC7A (C-type lectin domain containing 7A): involved in, ISS (occurs in dendritic cell; part of response to yeast; part of antifungal innate immune response)
- KLRC1 (killer cell lectin like receptor C1): involved in, IBA
- KLRC2 (killer cell lectin like receptor C2): involved in, IDA PMID:9655483; IBA
- KLRC3 (killer cell lectin like receptor C3): involved in, IBA
- KLRC4 (killer cell lectin like receptor C4): involved in, IBA
- KLRD1 (killer cell lectin like receptor D1): involved in, IDA PMID:9655483; IBA
- PLCG2 (phospholipase C gamma 2): involved in, TAS; ISS (occurs in macrophage; part of response to yeast; part of antifungal innate immune response); ISS (occurs in dendritic cell; part of response to yeast; part of antifungal innate immune response); IEA
- SYK (spleen associated tyrosine kinase): involved in, TAS; ISS (occurs in dendritic cell; part of innate immune response); IEA
- TYROBP (transmembrane immune signaling adaptor TYROBP): involved in, IDA PMID:9655483

Genes annotated directly: involved in, TAS (6):
- FYN (FYN proto-oncogene, Src family tyrosine kinase)
- IKBKB (inhibitor of nuclear factor kappa B kinase subunit beta)
- LYN (LYN proto-oncogene, Src family tyrosine kinase)
- MAP3K7 (mitogen-activated protein kinase kinase kinase 7)
- SRC (SRC proto-oncogene, non-receptor tyrosine kinase)
- TRAF6 (TNF receptor associated factor 6)

Genes annotated directly: involved in, TAS; IEA (5):
- EP300 (EP300 lysine acetyltransferase)
- PAK1 (p21 (RAC1) activated kinase 1)
- PAK3 (p21 (RAC1) activated kinase 3)
- PAK2 (p21 (RAC1) activated kinase 2)
- CREBBP (CREB binding lysine acetyltransferase)

GO term: stimulatory C-type lectin receptor signaling pathway
The series of molecular signals initiated by the binding of C-type lectin to its receptor on the surface of a target cell, and resulting in cellular activation.
Identifier: GO:0002223
Synonyms: stimulatory C-type lectin receptor signalling pathway
Parent terms: is a innate immune response activating cell surface receptor signaling pathway; is a cellular response to lectin
